Organism: Homo sapiens
Source: Harmonizome dataset GeneRIF Biological Term Annotations
Set type: biological term
Association: gene-biological term associations from literature-supported statements describing functions of genes
Measurement: association by literature curation

Genes (436):
GATA3 XBP1 CR2 TGFBR2 CT45A1 TRAF2 CD44 PECAM1 CLDN4 PRDM1 PRKCB TSLP TET2 HTRA2 SYK PON1 CASR CTNNA1 SFTPD IRAK1 ERG CD81 CAV2 ICOSLG CCL19
IL4R TNFRSF13C AQP4 CNTN1 ONECUT2 TCL1A CDH1 AKAP12 BRAF DIO1 PPP1R14B KRT7 SIRT1 BACH2 SLC2A1 YWHAZ BRD2 PDCD1 EZR OLIG2 COL4A6 CCND1 CAMTA1 SFTPC MAP3K8
CXCL5 WRN TGM3 PTEN XIAP MDM2 S1PR1 RHOH KMT2D LPP CSF1R EPO SNAI2 LRRK2 H3-4 ERBB2 PIK3CA IL2RA CNR2 MUM1 IL13RA2 DMBT1 FMR1 GFAP DUX4L1
TOP2A SPRR1A NFKBIA HADH CD99 PGK1 PSEN1 MMP9 ANXA10 IDO1 PSCA PLAGL1 CES2 BRD4 CIITA WT1 FOXL2 ALB PCNA CDX2 LMO2 FOXP3 GCSAM ABCC8 AMACR
MIR21 RANBP2 MAP4 MALT1 MME MYOG DDC FBXO10 TTF1 PPIA TXN CCR7 HLA-B LGALS3 LY6D GC VEGFC CHEK2 CFAP69 UGT1A1 CXCL10 TNF ACTA2 AIFM1 SNCB
IGF2 IDH1 ANXA2 CYBA MIR155 CDC73 PDE4B CD58 CAV3 CDA RET MUC5B CXCL12 PAX8 FLT4 ZEB1 RB1 CXCL8 BUB1 ZAP70 IL6 H2BC26 NFKB2 IL4 MAD2L1
SNCG IL9R IGH SIK2 ABCG2 TP53 BDNF TNIP2 PRKN HAMP GNAS GKN2 NDUFV1 EGFR RNF31 CAV1 FBN1 MIR320D1 CDC7 H2AX BCL7A BAX IRF8 TNFSF13 SERPINA9
FAS MYH9 CD19 HCAR2 HDAC1 ISL1 HDAC6 IYD IL1A MAPK3 HSP90B1 SLC1A2 MTDH REL GSTM1 MZB1 MS4A1 C4B CD5 IL10 MIR17 ETS1 SHH KRT17 MTR
MYBL1 PRDM2 MIR23A HGFAC ALK GNA13 RPS6 CTLA4 CFTR PTGS2 C4A TYMS SDC1 PRKAR1A FOXP1 CCNE1 BCL6 VEGFD PTPN6 CCNB1 MMP12 SHMT1 IRF4 CLDN1 PDGFRA
EBI3 MYD88 H3-3A RIPK4 BUB1B IKBKB HMGB1 KDR HIC1 MIF IQGAP1 GSTP1 TGFB1 KRT1 MLANA ZAR1 UCHL1 CCR2 GKN1 ADIPOQ NFATC1 CTNNB1 SOCS1 RELA PRKACA
MIR127 DPP4 PITX1 TWIST1 KDSR EWSR1 FCGR3A CYP11B1 TREM1 MIRLET7A1 AHCY GSTA1 GLI3 IL7 VDR H4C16 ANO1 NIPAL4 ICOS KIAA1549 PPARG ICAM1 NEWENTRY CCNH GSTT1
MAGEA3 S100B FOXO1 IGF1R GLI1 MIR24-1 BAD HDAC2 NME1 PAX2 POMC SSTR2 RUVBL1 MAP1LC3A CDKN2A CXCL11 HCAR3 CDKN2B SPRY2 FOXM1 ATP7B RAD50 NCAM1 EPHX1 CD79B
BCL2 PTPRC CA12 IL5 IL1B CD59 ADAM3A MTHFR VEGFA KAT2B MECP2 AQP5 STAT3 CYP11B2 IDH2 FLI1 NAB2 FCGR2A CXCR3 CD47 S1PR2 TNIP1 XCR1 TERT ELAVL1
DDAH1 FCER2 CRP MRE11 TNFRSF6B BIRC7 NKX2-1 ENO2 CCN2 CSNK1A1 KCNN4 CDK1 MKI67 CCND3 TNFRSF8 GNB3 NFKBIZ PRPH2 GYPC IL7R ATM CXCR4 PEPD MIR142 DIO2
MIR223 ERCC2 JAK2 LEPR NBN DNMT3B MSC BIRC3 GLI2 LTA CD27 FABP7 GABRA1 XCL1 MET CXCL9 MUC22 MEF2B ADAM15 HSPA4 MUC2 CARD11 RUVBL2 COL4A5 CFLAR
NFKB1 MIR34A IGF1 C1QTNF5 CD40 TNFRSF1A GBA1 SNCA PIK3CG IMP3 BIRC5 AKT1 TUBB2B RPS6KB1 MIR146B SETD2 MIR28 NR4A2 NOTCH1 NUMA1 MYC PDPN IL21 HIF1A CD55
MTOR AQP1 KIR3DL1 MGMT IGF2BP3 SPARC PRNP TNFAIP3 NPC2 MSI1 HLA-A BANK1 KIF21A FHIT NCF1 BCL10 CA9 CASP3 B2M RTN3 KIT ATRX PLCE1 KRT9 MUC1
TFF2 TNFRSF9 BLM SBDS DUT ACVR1 PLK1 PTH PRAME APP STAT6

Gene list: diffuse
